Relations of Homo sapiens CD63 in MSigDB transcription factor motif sets, through Pathway Commons

CD63 has its expression controlled by NF1; PAX4.